Primary somatosensory area, trunk, layer 6b
Mus musculus, Enrichr library Allen Brain Atlas

Set type: genes expressed above or below the brain average in a brain structure
Resource: http://www.brain-map.org/

Up-regulated or higher (301):
Abhd15 Acap3 Acsl1 Adck5 Afap1l1 Aggf1 Amdhd1 Amn1 Antxrl Apol6 Arfgef1 Arhgap25 Arhgap32 Arhgef3 Arid3b Arl1 Arl4d Atg4c Atp1a1 Atp2b2 Atp9b B3galt1 B3galt2 Bhlhe40 Bnip3
Bpnt1 C11ORF57 C3ORF14 C4ORF36 C8g Cacnb4 Cacng2 Camk1g Camk2g Casz1 Cbx6 Ccdc81 CCL13 CCL21 Cd34 Cdh12 Cdipt Cdkl5 Cebpd Cecr2 Cenpb Chrm3 Chsy3 Clk3 Clrn1
Clstn2 Col6a1 Crygs Cul3 Cxxc5 Cyfip2 Cyrib Dcaf6 Dennd5b Dkk2 Dkk3 Dlgap1 Dll4 Dlst Dnajb9 Drp2 Dusp3 Dync2i1 E2f8 Efhd2 Efna5 Egfl7 Elp2 Ephb6 Eps15
Fam131b Fasn Fbxo9 Ferry3 Fgfr1op2 Fhod3 Flrt1 Fmn2 Gadd45a Gale Gask1b Gba2 Gemin6 Gfra2 Gng12 Gnl1 Gpa33 Gpank1 Gpcpd1 Gpr176 Gpr82 Grip2 Gripap1 Grm3 H1f6
Has2 Hddc3 Hdlbp Hivep1 Hs3st2 Hsd17b12 Ibsp Ide Ier5 Igfbp4 Igsf21 Igsf9b Il17ra Inf2 Ino80 Inppl1 Irf5 Itgav Kcnh7 Kcnq5 Kcnt2 Kdm2a Khdrbs3 KIAA1107 KIAA1715
Klf9 Klk9 Krt80 Lasp1 Limch1 Lpar5 Lratd2 Lrp1 Ly6e Lzic Mapk10 Mapk8ip1 Mapk9 Marchf5 Lpcat4 Med17 Meis3 Melk Hgf Mgam Mllt3 Mmgt1 Mmp17 Mnx1 Mri1
Mrpl48 Msh5 Mtpn Myh4 Myl4 Myrip Ncf2 Ndfip2 Ndst1 Ndufc2 Ndufs4 Nek6 Nfix Nme4 Arc Nr3c1 Nr4a1 Ntm Nup35 Or10j5 OR13C8 Or2b11 Osbpl3 Otog Pak5
Pamr1 Pcdha12 Pcdhb4 Pdap1 Pdlim1 Pex11a Pex12 Pfkp Phc1 Phyh Phyhipl Pigw Pik3r1 Pip4k2a Pip5k1a Pip5k1c Pir Pitx3 Plac8l1 Plcg1 Plcl2 Pld4 Plekhb1 Plpp7 Plxna2
Pomgnt1 Pop4 Ppfia3 Ppid Ppm1l Ppp1ca Ppp1r16b Ppp6r1 Ppt1 Prickle1 Prkcb Psd3 Psme4 Ptpn2 Pyroxd2 Qtman Rab11fip4 Rab5c Rbm18 Rell1 Rgs11 Rhobtb2 Rimbp2 Rin2 Rmnd5a
Rnf24 Rnf8 Rock2 Rp9 Ryr2 Satb1 Satb2 Scn1b Sdk2 Sema3e Septin7 Serinc2 Setd3 Sfrp5 Sgtb Sh3bp5l Slc1a2 Slc25a13 Slc25a35 Slc31a2 Slc60a1 Slc8a1 Smap1 Sox8 Spire1
Sstr4 Stim2 Strbp Stx1a Sulf2 Sun1 Syt12 Syt13 Sytl2 Tanc2 TAS2R13 Tbc1d24 Tbc1d8 Tbr1 Terb1 Tesmin Tfam Ticam2 Tifa Tle4 Tmem167 Tmem196 Tmem44 Tnfsf18 Tnpo2
Tollip Trak2 Ttc7 Uba2 Ubxn6 Unc13a Unc45a Vipr1 Vmp1 Vps13b Wdr4 Wdr5 Wee1 Wipf2 Wnt10a Wnt9a Yipf1 Zbed3 Zbtb16 Zdhhc9 Zfp182 Zfp281 Zfp90 Zkscan2 Zmiz2
Zyg11a

Down-regulated or lower (300):
Slc2a4, Mlana, Tmem117, Vsig1, Slc45a2, Hsd3b7, Amdhd2, Panx3, Zfp518a, Lctl, Kcnh8, Cyb561d2, Fastkd5, Polk, Ubl4a, Peg10, Hoxb6, Dnase2a, Otof, Fmnl3, Nts, Serping1, Slc17a6, Mycbpap, Gpr171,
Ghr, Dlk1, Gabrq, Adora3, Spmap2l, Oprm1, Cldn4, Samd14, Tbc1d4, Zfp521, Tcea3, Naglu, Chad, Ebf4, Myc, KIAA1804, C5ORF46, Igsf1, Col9a1, Fasl, Smoc1, Itgb6, Nr2e3, Elmo1, Slc22a2,
Zbtb49, Atf3, Dppa4, Mob3a, Rfx3, Hdac10, Impg1, Mustn1, Ctf1, Glra1, Bpifa3, Tigd4, Abhd5, Eddm3b, Hck, Rgs1, ZNF558, Emg1, Gmps, Edem1, Usp18, Ak4, Myoz1, Fcgrt, Col5a2,
Aqp7, Slitrk6, Slamf9, Wfdc5, Cubn, Limd1, Calb2, Rasa4, Tmem181a, Fmn1, Plac8, Zswim3, Sell, Ccdc106, Dnajc19, Ebf3, Lhx5, Mvk, Axin1, Mospd1, Tmub1, Jmjd8, Arfip1, Map2k3, Pla2g4a,
Nrp2, Notch4, Klkb1, Slc13a3, Gucy2f, Tmem171, Pts, Col6a6, Dnajc1, Slc25a24, Mettl21a, Enox2, Arhgef40, Xcl1, Or4c3, Lgals8, Ankrd2, REG1A, Cimap1c, Or4m1, Baiap3, Grb10, Catsper3, Isyna1, Folr2,
Cfh, Rbm47, Timp3, Nubpl, Fam117a, Spo11, Snx20, Prlhr, Adcy7, Plg, Adam11, Atoh1, Aqp9, TAS2R1, Aldh9a1, Gch1, Htr2c, Dmbt1, Plxdc2, Mep1b, Tnip3, Iqcf1, Pcdhb1, Tfpi, Abcg2,
Crebzf, Slc22a5, Btbd16, C21ORF62, Art4, Hopx, Isoc1, Pold2, Tmem106c, Cyp2e1, Il6ra, Sparc, Lrig1, Crybg3, Tgfbr2, C17ORF74, Pik3ap1, Samhd1, Pdk4, Ung, Mlc1, Hsd17b2, Magel2, Bpifa1, Spint2,
Shh, C16ORF62, Ccl11, Ece2, Il17rb, Sgpp1, Ret, NAT6, Ppih, Sned1, Pou4f1, Radil, Prune2, Lhfpl3, Rinl, Fgd5, Zfp618, Rgs3, Suv39h2, Pik3cg, Zcchc12, Slamf7, Ppp1r27, Birc5, Lmbr1l,
P2ry14, Cd300lg, Amtn, Rec8, Adam28, Smpd2, Nlrc3, N4bp2, Efl1, Zng1, Patz1, Slc41a3, Galm, Mmp9, Zfhx3, Hoxb13, Zdhhc19, ZNF208, Mgp, Zfp879, Igsf10, Dnajc5g, Lrrc27, Pag1, Cox16,
Stab1, Ctnna3, Fignl1, Ttll3, Or10a2, Tnn, Vat1l, B3gnt8, Nphs1, Isl1, Necab2, C1ql2, Tapbp, Mylk, Akr1d1, Pcsk6, P2ry10, LGALS9B, Mageb1, Gucy2d, Syn3, Tmem176a, Kcnd3, Gpc6, Vsx2,
Ccl1, Klhl34, Gfra1, Slc6a11, Itga2, Slc39a12, Abcb4, Scpep1, Tspan4, LOC730159, Foxa1, Ngb, Glud1, Aqp4, Spata13, Tafa4, Elmo3, Amy2b, Nr1h3, C5ORF63, Cd69, C8ORF37, Vpreb3, Cd44, Glra3,
SULT1C3, Scand1, Fbxo10, Foxf1, Irf1, Osr2, Lipi, Gal, Mrgprx3-ps, Entpd2, Slc1a6, Apcs, Myl9, Atg7, Slc22a12, Or1d2, Palb2, Armcx3, Plcd1, Slc25a31, Pudp, Cav1, Masp2, Ghdc, Hap1
